SMN1 messenger RNA (SMN1 mRNA)
Therapeutic Target Database, clinical trial target

Gene: SMN1
Synonyms: Survival motor neuron protein mRNA; SMNT mRNA; SMNC mRNA; SMN mRNA; Gemin-1 mRNA; Component of gems 1 mRNA
Class: mRNA target
Function: The SMN complex plays a catalyst role in the assembly of small nuclear ribonucleoproteins (snRNPs), the building blocks of the spliceosome. Thereby, plays an important role in the splicing of cellular pre-mRNAs. Most spliceosomal snRNPs contain a common set of Sm proteins SNRPB, SNRPD1, SNRPD2, SNRPD3, SNRPE, SNRPF and SNRPG that assemble in a heptameric protein ring on the Sm site of the small nuclear RNA to form the core snRNP. In the cytosol, the Sm proteins SNRPD1, SNRPD2, SNRPE, SNRPF and SNRPG are trapped in an inactive 6S pICln-Sm complex by the chaperone CLNS1A that controls the assembly of the core snRNP. Dissociation by the SMN complex of CLNS1A from the trapped Sm proteins and their transfer to an SMN-Sm complex triggers the assembly of core snRNPs and their transport to the nucleus. Ensures the correct splicing of U12 intron-containing genes that may be important for normal motor and proprioceptive neurons development. Also required for resolving RNA-DNA hybrids created by RNA polymerase II, that form R-loop in transcription terminal regions, an important step in proper transcription termination. May also play a role in the metabolism of small nucleolar ribonucleoprotein (snoRNPs).

Drugs by highest clinical status
Approved: nusinersen (modulator)
Phase 1: BIIB115
